Camellia sinensis: curated Gene Ontology annotations
Source: UniProt-GOA
Evidence codes: EXP inferred from experiment; IDA direct assay; ISS sequence or structural similarity

sesquiterpenoid biosynthetic process (biological process, GO:0016106)
- TPS8 (Valerianol synthase TPS8): involved in, IDA PMID:30127518

caffeine synthase activity (molecular function, GO:0102741)
- TCS1 (3,7-dimethylxanthine N-methyltransferase TCS1): enables, EXP PMID:10984041; enables, EXP PMID:16333668; enables, EXP PMID:30303011
- TCS1E (Caffeine synthase 3): enables, EXP PMID:26773541
- TCS2 (Probable caffeine synthase 2): enables, ISS

carbon-oxygen lyase activity, acting on phosphates (molecular function, GO:0016838)
- TPS8: enables, IDA PMID:30127518

methionine adenosyltransferase activity (molecular function, GO:0004478)
- SAM (S-adenosylmethionine synthase): enables, ISS

phenylalanine ammonia-lyase activity (molecular function, GO:0045548)
- PAL (Phenylalanine ammonia-lyase): enables, ISS
